Organism: Rattus norvegicus
Source: miEAA, MNDR mature

microRNAs (1):
rno-miR-21-5p

microRNA set: Brain injuries traumatic
